Organism: Mus musculus
Source: MSigDB 2026.2.Mm, GO biological process

Members (28):
Ahsg, Apcs, Ass1, Ccl5, Ccr5, Cnr1, Crp, Ednrb, Epo, Il1b, Il1rn, Ins1, Ins2, Lbp, Lcn2, Mptx1, Mptx2, Plscr1, Ptger3, Ptges, Ptgs2, Sigirr, Stat5b, Tfrc, Tnf,
Tnfrsf11a, Tnfsf11, Trpv1

Set: GOBP_ACUTE_PHASE_RESPONSE
acute-phase response
Exact source: GO:0006953
